epithelial to mesenchymal transition involved in endocardial cushion formation (GO:0003198)
Rattus norvegicus, miEAA, GO Annotations indirect mature

microRNAs (6):
- rno-miR-146a-5p
- rno-miR-34a-3p
- rno-miR-208a-3p
- rno-miR-203a-3p
- rno-miR-29a-3p
- rno-miR-34a-5p
